JHH5 LIVER
Homo sapiens, Enrichr library Cancer Cell Line Encyclopedia

Set type: genes highly expressed in a cancer cell line relative to other lines
Resource: https://portals.broadinstitute.org/ccle/home

Genes (245):
A1CF, AADAC, ABCB11, ABCB4, ABCC2, ABCC6, ACMSD, ACOX2, ACSS3, ACY3, ADH1C, ADH4, ADH6, AFP, AGMAT, AGT, AGXT2, AHSG, AKR1C4, ALB, ALPI, AMBP, AMN, AMT, ANGPTL3,
ANGPTL8, ANKRD40CL, ANKS4B, ANXA13, APOA1, APOA2, APOB, APOC3, APOH, APOM, AQP11, ARG1, ARSL, ASGR1, ASGR2, BCAS1, BHMT2, C2, C2orf72, C3orf85, C4BPA, C5, C8A, CCDC198, CCR6,
CD36, CEBPA, CES1P1, CFHR5, CHST13, CIDEC, CLEC2L, CLRN3, COA4, CP, CPB2, CREB3L3, CYP2B6, CYP2S1, DAO, DDC, DIO1, DIP2C-AS1, DLK1, DNAH17, ENTPD5, EPS8L3, ERICH4, ETNPPL, EXOC3L4,
F10, F13B, F2, F5, F7, FABP1, FGA, FGB, FGG, FGL1, FMO5, FYB2, GABRA2, GALK1, GAS2, GBA3, GC, GCKR, GDF10, GIPC2, GLTPD2, GLUD2, GLYCTK, GNPAT, GPAM,
GPC3, GPD1, GSTA1, GYS2, H19, HABP2, HAL, HGD, HMGCS2, HNF1A, HNF4A, HNMT, HPN, HPX, HRG, HSD17B2, HYAL1, IGSF1, IL22RA1, ISX, ITIH2, KIF12, KNG1, KRT20, LGALS2,
LGSN, LIPC, LOC100132234, LOC100133308, LOC100292680, LOC100505565, LOC100505574, LOC146336, LOC286190, LOC389458, LOC80054, MAOB, MBL2, MEP1A, MIA2, MLXIPL, MOGAT3, MPST, MROCKI, MTTP, MUC5B, MYO1A, NAT8, NAT8B, NEU4,
NPC1L1, NPW, NR0B2, NR1H4, NTS, ORM1, ORM2, OXT, PAH, PAQR9, PBLD, PCDHA3, PCDHB17P, PCDHB6, PCDHB8, PCP4L1, PHGR1, PLA2G12B, PON1, PROC, PRODH2, RASSF9, RBP2, RBP4, RBP5,
RFX6, RGN, SCGN, SEMA4G, SERPINA1, SERPINA10, SERPINA4, SERPINA6, SERPINA7, SERPINC1, SERPIND1, SERPINF2, SGK2, SI, SLC17A9, SLC19A3, SLC1A7, SLC22A9, SLC23A1, SLC25A18, SLC26A3, SLC2A2, SLC30A10, SLC38A11, SLC39A5,
SLC51A, SLC51B, SLC5A11, SLC5A9, SLC6A19, SLC7A9, SLCO2B1, SNORD114-3, SOAT2, SPHK2, SPINK1, SSTR2, STXBP4, SULT1A2, SULT1E1, SULT2A1, TF, TINAG, TLDC2, TM4SF20, TM4SF4, TM4SF5, TMED6, TMEM176A, TMEM176B,
TMEM37, TMEM86B, TRPM6, TTR, TUBAL3, UGT1A6, UGT2A3, UGT2B4, USH1C, VIL1, VSIG1, VTN, VWCE, WDR72, WFDC13, WIPF3, XK, ZDHHC8BP, ZG16, ZNF444
